Organism: Homo sapiens
Source: miEAA, miRWalk GO mature

microRNAs (9):
- hsa-miR-10a-5p
- hsa-miR-324-5p
- hsa-miR-335-5p
- hsa-miR-21-5p
- hsa-miR-192-5p
- hsa-miR-124-3p
- hsa-miR-1-3p
- hsa-miR-215-5p
- hsa-miR-26b-5p

microRNA set: GO0015116 sulfate transmembrane transporter activity
